Organism: Homo sapiens
Source: Enrichr library DisGeNET
Set type: genes associated with a disease
Resource: https://www.disgenet.org

Genes (27):
IL1B LANCL2 ADRA2A SLC30A1 SPHK1 VEGFA PAX6 PIK3C2A GAL IL18 GH1 MEN1 CR2 CASP3 TNF IRS2 ISL1 KCNJ15 PTHLH IL18RAP IL1A CACNA1D RIT2 PXN AGTR2
FOXM1 IFNG

Gene set: Rat Insulinoma
